GO term: pentose-phosphate shunt
Species: Candida tropicalis MYA-3404
Database: Gene Ontology annotations
Description: The metabolic process in which glucose-6-phosphate is oxidized to form carbon dioxide (CO2) and ribulose 5-phosphate, coupled to reduction of NADP+ to NADPH; ribulose 5-P then enters a series of reactions that can yield biosynthetic precursors (ribose-5-phosphate and erythrose-4-phosphate) and glycolytic intermediates (fructose-6-phosphate and glyceraldehyde-3-phosphate).
Identifier: GO:0006098
Synonyms: hexose monophosphate pathway; pentose phosphate pathway; pentose phosphate shunt; pentose-phosphate pathway
Parent terms: is a NADPH regeneration; is a glucose 6-phosphate metabolic process
Child terms with annotated genes: pentose-phosphate shunt, non-oxidative branch (1)
Aspect: biological process
Evidence codes: IEA electronic annotation

Genes annotated directly: acts upstream of or within, IEA (6):
- CTRG_02095 (uncharacterized protein)
- CTRG_04945 (ribulose-phosphate 3-epimerase)
- GND1 (phosphogluconate dehydrogenase (decarboxylating))
- HPD1 (Hpd1p)
- SOL3 (6-phosphogluconolactonase)
- TAL1 (sedoheptulose-7-phosphate:D-glyceraldehyde-3-phosphate transaldolase)

Further genes annotated to more specific terms (1):
RKI1
